Organism: Homo sapiens
Source: miEAA, miRTarBase mature

microRNAs (34):
hsa-let-7b-5p hsa-miR-1225-3p hsa-miR-1233-3p hsa-miR-1243 hsa-miR-1304-5p hsa-miR-141-5p hsa-miR-1827 hsa-miR-193a-3p hsa-miR-193b-3p hsa-miR-30e-5p hsa-miR-3136-3p hsa-miR-3159 hsa-miR-3185 hsa-miR-3654 hsa-miR-3667-3p hsa-miR-4433a-3p hsa-miR-4709-3p hsa-miR-4722-5p hsa-miR-5581-3p hsa-miR-5681a hsa-miR-587 hsa-miR-665 hsa-miR-6734-3p hsa-miR-6765-5p hsa-miR-6807-5p
hsa-miR-6808-5p hsa-miR-6840-3p hsa-miR-6868-3p hsa-miR-6893-5p hsa-miR-6894-5p hsa-miR-7155-3p hsa-miR-8055 hsa-miR-892b hsa-miR-940

microRNA set: MSANTD2
